microRNA set: CORO1A
Species: Homo sapiens
Database: miEAA, NPInter mature

microRNAs (6):
- hsa-miR-379-3p
- hsa-miR-409-3p
- hsa-miR-4257
- hsa-miR-615-3p
- hsa-miR-659-3p
- hsa-miR-98-5p
